Compound: ECKOL
Species: Homo sapiens
Database: Probes & Drugs

Targets (4):
- ACHE (acetylcholinesterase (Yt blood group)): biochemical pActivity 4.68
- BACE1 (beta-secretase 1): biochemical pActivity 4.91
- BCHE (butyrylcholinesterase): biochemical pActivity 4.48
- REP: biochemical pActivity 5.07
